Organism: Homo sapiens
Source: Enrichr library BioPlex 2017
Set type: proteins that physically interact with the named protein or belong to its complex
Resource: http://bioplex.hms.harvard.edu/

Genes (12):
- RPL7 (ribosomal protein L7)
- ZNF169 (zinc finger protein 169)
- RPL30 (ribosomal protein L30)
- WDR46 (WD repeat domain 46)
- PPAN (peter pan homolog)
- RPL28 (ribosomal protein L28)
- RRP8 (ribosomal RNA processing 8)
- ZNF324B (zinc finger protein 324B)
- H1-4 (H1.4 linker histone, cluster member)
- ZNF2 (zinc finger protein 2)
- ZNF71 (zinc finger protein 71)
- CNBP (CCHC-type zinc finger nucleic acid binding protein)

Set: ZNF184
